Term: ICD10:E80
Species: Homo sapiens
Database: DISEASES (Jensen lab), knowledge channel; confidence from 1 to 5

Genes annotated directly: confidence 5, MedlinePlus (12):
PPOX, CAT, UROS, ALAD, UROD, FECH, HFE, HMBS, CPOX, ABCC2, ALAS2, UGT1A1
